Organism: Mus musculus
Source: MSigDB 2026.2.Mm, GO biological process

Members (11):
- Bhmt (betaine-homocysteine methyltransferase)
- Bhmt2 (betaine-homocysteine methyltransferase 2)
- Cacna1a (calcium channel, voltage-dependent, P/Q type, alpha 1A subunit)
- Cbs (cystathionine beta-synthase)
- Cth (cystathionine gamma lyase)
- Ggt1 (gamma-glutamyltransferase 1)
- Mthfd1 (methylenetetrahydrofolate dehydrogenase (NADP+ dependent), methenyltetrahydrofolate cyclohydrolase, formyltetrahydrofolate synthase)
- Mthfr (methylenetetrahydrofolate reductase)
- Mtr (5-methyltetrahydrofolate-homocysteine methyltransferase)
- Mtrr (5-methyltetrahydrofolate-homocysteine methyltransferase reductase)
- Nit2 (nitrilase family, member 2)

Gene list: GOBP_SULFUR_AMINO_ACID_BIOSYNTHETIC_PROCESS
sulfur amino acid biosynthetic process
Exact source: GO:0000097
